# ZSCAN22 (zinc finger and SCAN domain containing 22)

Organism: Homo sapiens
Source: ChEA3 tissue library, urinary
Content: genes co-expressed with the factor in samples of this tissue

Co-expressed genes (300):
CDHR4, PTGES3L, MRPS17P1, ZNF554, RP11-570L14.1, TCEANC2, TERB1, FLJ42102, ZNF556, CCDC27, SLC5A5, WFDC8, ZNF70, RP13-130D24.1, CFAP97D1, CEACAM8, ZIM3, BEND2, DNAAF1, SPRED3, FAM221A, SLC19A4P, CRX, GEMIN6, CTRC,
ASB11, ABHD1, HMGB1P8, DMC1, ZBTB8B, MPIG6B, ZNF674, KCNA7, C2CD3, P2RX5-TAX1BP3, ATP1B4, SVOP, GPR12, RP11-586D19.1, RP11-307A17.2, C5AR2, CIMIP5, GTF2IP11, TLCD2, RP11-270M14.1, FCAR, TRIM73, GFI1B, TSLIG3C, ZNF843,
MS4A10, IZUMO2, ZNF716, CEP76, CTB-134H23.3, EBPL, C20orf144, MORN3, NKAP, CIBAR1P2, AL354828.1, TRAPPC2, TMEM192, C1orf167, FAAP24, CACNG8, SLC27A5, RBM22P2, DNAJC5B, OPRD1, PSPN, ZCCHC8, XPNPEP3, STKLD1, ADGRD2,
ELOCP33, ZBTB3, LBHD1, TAF8, ZNF169, ZNF829, AMD1P4, OR51E2, AP006285.1, AP006285.2, PSMG4, DAND5, IARS2P1, PANO1, NPFFR1, ZNF90P3, LINC02210, AP4S1, FUT8, RBM28, CNBD2, CA5A, HINFP, ART3, ZC3H12D,
CA6, TBC1D27P, ZBTB25, PABIR3, NIM1K, DFFB, PRR27, ZNF766, LETM2, PNPT1, OR7D2, RP11-266L9.1, AC074019.2, AL353898.1, RP11-286N22.8, PRSS40A, VSIG1, ZNF483, IL40, CSTL1, ZNF382, DHODH, AC111200.2, RPS6P20, KCNJ14,
BCL2L14, TMEM239, KCTD19, PMCHL1, KIR3DX1, SPATA21, WDR31, ZNF445, ZNF793, TLCD3B, RP11-2I17.1, FBXL18, TCF23, MTO1, SAG, IHO1, CCL16, FGF22, HAMP, RP11-77H9.1, LRRD1, DYDC1, KRT42P, NLRP12, C2orf81,
BNIP3P28, CTD-2521M24.4, ARIH2OS, OPA3, GMEB1, SLC24A4, RAD51D, AZU1, CD300LG, MTPAP, ATP6V0A2, ASB18, MPLKIP, GOSR1, LPO, NTAN1, AC105339.1, COX6B2, ZNF8, PCDHA9, BRDT, CTC-539A10.7, MTND2P12, AKR1D1, NSRP1,
ZNF490, CIDECP1, PNLIPRP1, KIF18B, KLHL35, RASGRP3, ZNF620, ZDHHC24, HOATZ, ZBTB8A, RPS6KA5, ZNF157, C17orf75, TRPC5, RNFT2, POLR3K, ZNF273, METTL21A, FRMPD3, MTND4P30, ZNF419, CLVS1, TRIM72, TRUB2, LRTOMT,
CCDC163, STMND1, GPN2, CASP16P, FAM227A, IBA57, RP11-444E17.6, TRIM41, RP11-390M11.1, SLC26A8, NOL9, BCAS4, WDR97, TCEANC, CTD-3006G17.2, RP11-809N15.3, EIF3EP2, PRR19, CCDC38, XAGE5, CCDC81, PRR23C, RP11-1016B18.1, RP4-701O16.5, DNAH2,
ST3GAL2, ORC6, RP3-499B10.3, OTUD6A, SH2D3A, CHST12, RP11-331G2.6, VN2R1P, FRRS1L, AP1M1, A1BG, SV2C, LA16C-431H6.6, IRGQ, RP11-44F14.1, SCAND2P, ETF1P2, SYT5, FCRL2, IL12RB1, P2RX4, RP5-961K14.2, SCAI, CSF2RA, DEPDC4,
RP11-804M7.1, PRXL2C, MDS2, HCAR1, STRC, ZNF557, SPN, NRDE2, ZKSCAN3, MTND1P10, CYP2B7P, GPR82, METTL2B, PSMD9, RP1-34L19.1, UQCRHL, PDE12, CFAP74, RP5-859M6.1, SLC36A3, C3orf62, FUT2, ZNF791, PDCD6IPP2, RP11-644F5.10,
PAAF1, ZNF383, CEP43, TUBGCP4, SLIRP-OT1, SAR1B, NT5DC3, KRTAP9-6, ANKLE2, AACS, TMEM266, RP11-266I3.1, AC083899.1, PROSER3, SNIP1, DMBT1L1, GABPB2, HSCB, ZNF584, GP6, NME6, CMC2, USHBP1, FERRY3, DNAAF6
